GO term: cellular response to serotonin
Species: Macaca mulatta
Database: Gene Ontology annotations
Description: Any process that results in a change in state or activity of a cell (in terms of movement, secretion, enzyme production, gene expression, etc.) as a result of a serotonin stimulus.
Identifier: GO:1904015
Parent terms: is a cellular response to monoamine stimulus; is a cellular response to oxygen-containing compound; is a response to serotonin
Aspect: biological process
Evidence codes: IEA electronic annotation

Genes annotated directly (1):
- TGM2 (transglutaminase 2): involved in, IEA
